Organism: Arabidopsis thaliana
Source: Gene Ontology annotations
Aspect: molecular function
Evidence codes: IDA direct assay; IEA electronic annotation; IMP mutant phenotype

Genes annotated directly (9):
- STP4 (sugar transporter 4): enables, IDA PMID:8989877; IEA
- AT5G26250 (Major facilitator superfamily protein): enables, IDA PMID:29311272; IEA
- STP2 (sugar transporter 2): enables, IDA PMID:10074716; IEA
- STP6 (sugar transporter 6): enables, IDA PMID:12529516; IEA
- PMT5: enables, IDA PMID:15525644
- ESL1 (ERD (early response to dehydration) six-like 1): enables, IDA PMID:19901034
- STP1 (sugar transporter 1): enables, IMP PMID:22041897; IEA
- MSS1 (Major facilitator superfamily protein): enables, IMP PMID:22041897; IEA
- STP12 (sugar transporter protein 12): enables, IDA PMID:29311272; IEA

Genes annotated directly: enables, IEA (7):
- AT3G19940 (Major facilitator superfamily protein)
- AT5G61520 (Major facilitator superfamily protein)
- STP11 (sugar transporter 11)
- AT1G34580 (Major facilitator superfamily protein)
- STP14 (sugar transporter 14)
- STP7 (sugar transporter protein 7)
- STP9 (sugar transporter 9)

Further genes annotated to more specific terms (11):
- AT1G05030 (Major facilitator superfamily protein)
- SWEET16 (Nodulin MtN3 family protein)
- SWEET17 (Nodulin MtN3 family protein)
- AT1G67300 (Major facilitator superfamily protein)
- AT5G17010 (Major facilitator superfamily protein)
- AT1G34020 (Nucleotide-sugar transporter family protein)
- ANTR2 (Major facilitator superfamily protein)
- SGB1 (Major facilitator superfamily protein)
- AT5G59250 (Major facilitator superfamily protein)
- AT4G09810 (Nucleotide-sugar transporter family protein)
- VGT1 (vacuolar glucose transporter 1)

GO term: monosaccharide transmembrane transporter activity
Enables the transfer of a monosaccharide from one side of a membrane to the other.
Identifier: GO:0015145
Parent terms: is a sugar transmembrane transporter activity
Child terms with annotated genes: pentose transmembrane transporter activity (2); hexose transmembrane transporter activity (14); L-ascorbic acid transmembrane transporter activity (1)
